LIM2 (Homo sapiens): relations recorded in MSigDB transcription factor motif sets

LIM2 has its expression controlled by PBX1; SOX5; TFCP2.